Abnormal Otolith Morphology MP:0002894
Mus musculus, Enrichr library MGI Mammalian Phenotype Level 4 2024

Set type: genes associated with a phenotype
Resource: http://www.informatics.jax.org/

Genes (14):
Ap3d1, Atg4b, Bloc1s6, Cdh23, Kcne1, Kcnq1, Kit, Oc90, Otog, Pcdh15, Slc26a4, Slc30a4, Tmc1, Zeb1
